# blood coagulation, common pathway

Organism: Gallus gallus
Source: Gene Ontology annotations
Aspect: biological process
Evidence codes: IBA biological aspect of ancestor

A protein activation cascade that contributes to blood coagulation and consists of events leading from the formation of activated Factor Xa by either the intrinsic or extrinsic pathway, to the formation of active thrombin, the cleavage of fibrinogen by thrombin, and the formation of cleaved fibrin into a stable multimeric, cross-linked complex.

Genes annotated directly (3):
- FGA (fibrinogen alpha chain): involved in, IBA
- FGB (fibrinogen beta chain): involved in, IBA
- FGL1B (fibrinogen like 1B): involved in, IBA

Identifier: GO:0072377
Parent terms: is a protein activation cascade; part of blood coagulation, fibrin clot formation
